Organism: Homo sapiens
Source: Enrichr library lncHUB lncRNA Co-Expression
Set type: genes whose expression correlates most with the named gene across public RNA-seq samples
Resource: https://amp.pharm.mssm.edu/lnchub/

Genes (100):
ACAP1, ACSF3, ADA, APBB1IP, ARMC12, ARPP21, ATP6AP1L, BEND5, C22orf31, C4orf50, CAMK4, CARMIL2, CBFA2T3, CCL25, CD1A, CD1B, CD1C, CD247, CD3D, CD3E, CD8B, CELF6, CHRM4, CLEC1A, CTSV,
CXorf65, DENND4B, DNTT, EID2B, FAM163A, FAM193B, FAM228B, FAM240C, FAM78A, FLYWCH1, FOXN1, GABRR2, GMFG, GP1BB, GRAP2, HIC1, IFFO1, KCNIP3, LAT, LCK, MEIG1, MTRFR, NAT14, NEURL2, NPIPA1,
NPIPA2, NPIPA3, NPIPA5, NPIPA7, NPIPA8, NPIPA9, OR10R2, PABPN1L, PAX1, PCBP3, PIDD1, PITHD1, PITPNM2, PLTP, PNMA8B, PPP2R3B, PRMT7, PRSS16, PSMB11, PTCRA, PVRIG, RASGRP2, RNASEH2B, SAFB2, SARM1,
SATB1, SCN4B, SEC31B, SEPTIN1, SEPTIN5, SEPTIN6, SH2D1A, SH3TC1, SLC46A1, SLCO5A1, STARD9, TBATA, TBC1D10C, TCF7, TMC8, TMEM131L, TMIGD2, TRAF3IP3, TRAT1, TTC24, TUBGCP6, USP20, ZAP70, ZNF276, ZNF671

Gene list: LINC00304
